PMC6292939-41598 2018 36168 MOESM8 ESM.xlsx-Gene Candidates For BN-HNF4A HNF4A
Homo sapiens, Enrichr library Rummagene transcription factors

Study: PMC6292939
Set type: gene sets mined from supplementary tables of open-access papers
Resource: https://rummagene.com/

Genes (35):
- CDK18 (cyclin dependent kinase 18)
- NGEF (neuronal guanine nucleotide exchange factor)
- SHARPIN (SHANK associated RH domain interactor)
- ZDHHC9 (zDHHC palmitoyltransferase 9)
- EFNA1 (ephrin A1)
- F10 (coagulation factor X)
- GRTP1 (growth hormone regulated TBC protein 1)
- NUFIP1 (nuclear FMR1 interacting protein 1)
- STK24 (serine/threonine kinase 24)
- SPRYD7 (SPRY domain containing 7)
- WIF1 (Wnt inhibitory factor 1)
- GTF2IRD1 (GTF2I repeat domain containing 1)
- APBB1 (amyloid beta precursor protein binding family B member 1)
- SMYD5 (SMYD family member 5)
- TMPRSS4 (transmembrane serine protease 4)
- TUFT1 (tuftelin 1)
- FOXQ1 (forkhead box Q1)
- ETV4 (ETS variant transcription factor 4)
- MAPKAP1 (MAPK associated protein 1)
- SRCIN1 (SRC kinase signaling inhibitor 1)
- NR1D1 (nuclear receptor subfamily 1 group D member 1)
- VEGFA (vascular endothelial growth factor A)
- EEPD1 (endonuclease/exonuclease/phosphatase family domain containing 1)
- SEMA6C (semaphorin 6C)
- LRCH1 (leucine rich repeats and calponin homology domain containing 1)
- CUX1 (cut like homeobox 1)
- RTKN (rhotekin)
- MTIF3 (mitochondrial translational initiation factor 3)
- KIAA1549 (KIAA1549)
- ZNF696 (zinc finger protein 696)
- LMO7 (LIM domain 7)
- ZFTA (zinc finger translocation associated)
- FBXL12 (F-box and leucine rich repeat protein 12)
- GRHL2 (grainyhead like transcription factor 2)
- GTF2F2 (general transcription factor IIF subunit 2)
